Organism: Mus musculus
Source: miEAA, GO Annotations indirect mature

microRNAs (3):
mmu-miR-181b-5p, mmu-miR-130b-3p, mmu-miR-29b-2-5p

microRNA set: embryonic liver development (GO:1990402)
